C19orf82
Homo sapiens, miEAA, NPInter precursor

microRNAs (3):
hsa-mir-148a, hsa-mir-30c-1, hsa-mir-6807
